Organism: Homo sapiens
Source: ChEA3 tissue library, circulatory
Content: genes co-expressed with the factor in samples of this tissue

Co-expressed genes (300):
RBBP8P1, SORL1, ZBTB25, TRAV17, TRAJ27, TRAJ37, SMCHD1, RP5-1049G16.4, IKZF1, LEF1, TRBJ1-6, RP13-93L13.1, TXK, CAMK4, RP11-437B10.1, TRAJ7, GLT1D1, TRAV12-1, SLC11A1, CSF3R, ATM, RP11-182I10.2, GPR18, RP3-509L4.3, C11orf65,
ARL17B, RP11-182I10.1, TRAJ46, IPCEF1, GPRIN3, TRAJ41, FYB1, KDM7A, TRAJ3, ATP5MC2P3, TRAJ29, FOXO3, RP11-564A8.8, STK4, TRAJ31, CTHRC1P1, SERINC5, HELB, IKZF3, TRAJ25, TCF7, PHC3, AC010086.1, BRWD1, RP11-225N10.3,
RP11-317B3.2, TRAJ8, ACAP1, TRAJ28, GPR160, RP11-995C19.2, ADAM28, NKTR, TRAJ30, TRAJ48, NOTCH2NLA, TRAJ9, PARVG, TRAJ51, RGS18, PDSS1P1, TRAJ42, MAP3K2, GPR34, ARG1, SHOC1, TRAJ2, NCKAP1L, RP1-168P16.3, AP000769.1,
RP11-393I2.2, DAPP1, FLT3, TRAJ11, BCAS2P2, N4BP2L2, RP11-605P22.1, CLEC4E, TRAJ52, ITK, HECA, CCDC88B, KANSL1, SNRPGP18, UBXN2B, TRABD2A, N4BP2L1, RP11-705C15.2, KCNJ13, RP11-497H16.7, CCNG1P1, DENND2D, KLRD1, DOCK8, TRBJ1-1,
DMXL2, TRAJ10, SELL, RAPGEF6, GPR155, RP11-386I23.1, CTD-2193P3.1, USP15, SLC30A2, IGFL2, CD3E, KBTBD11, LHFPL5, LRRC37A3, HNRNPA1P76, DMTF1, CLEC7A, TRBJ1-5, CD226, ZEB2, NLRP6, C9orf72, RPL23AP23, MARCHF1, AC092881.1,
FMN1, VMP1, NHLRC3, NPL, TRAJ6, TET2, LYST, ZNF90P1, DLEU1, C5orf58, JAK3, LRRC37BP1, GLB1L3, METTL21AP1, TRGJP2, FCRL1, ATXN7, PTEN, MGAM2, PKHD1, TRAJ24, FKBP5, GPCPD1, GVINP1, PEBP1P3,
STK17B, IL16, TTC39B, RP11-275F13.3, B4GALNT2, TRBV5-6, RP11-798G7.4, HELZ, GOLGA5P1, TRBV23-1, LRRC37A2, FNDC9, MAF, TRAJ16, TRAJ55, ZNF439, MAK, SMG1, ASPA, CYB5R4, VNN2, MPV17L, IRAK3, CD163, PNISR,
CLEC4D, LY9, RP11-558F24.2, SLC35G5, SPN, MYO1F, SNX20, MTCYBP23, DDHD1, REL, ZBTB44, RP11-157K17.5, PARP8, PATL2, OXNAD1, TLR2, ZBTB37, ZNF37BP, MBD5, ALG13, PFN1P2, ACAP2, GPR83, RP11-568G11.4, RP11-231N9.1,
BTNL9, DEFA1, DOCK8-AS1, CENPUP2, RP11-271K11.5, TRAJ43, CD84, TXNIP, FGD2, GPR174, PDE6A, AC002400.1, SELENOP, INTS6, MKLN1, ZNF292, ZNF506, TRAJ36, TRBJ1-4, PZP, SERPINA10, TRAJ17, CD200R1, RP11-677N16.1, WDFY2,
SIGLEC10, FAM117B, KMT2C, JAK2, RBL2, RP1-267D11.1, SATB1, OPRM1, TRAJ23, CD38, TRAJ44, C5AR2, TRAJ20, RP11-226E21.4, MDM4, ZNF788P, MALT1, GSDMB, SCML4, DHFR2, GRK3, RP11-484L7.2, MPO, ACSM2B, NPIPB9,
CSF1R, HERC4, ATXN3, N4BP2, RBPJ, GOLGA2P5, OGT, FAM151B, SPOPL, RBMS1P1, ZNF233, TUT4, LCP1, ATP8B4, RP11-22B10.3, SLC35E3, NPAP1, SMG1P1, MINDY2, GLUL, ZNF655, KRABD5, DCP2, RNF217, TRAJ21,
EYS, TC2N, TRAJ40, TEX35, NAIP, FCGR3A, TIFAB, TAPT1, TIMM9P2, RP11-188C12.2, TIGD1, SIGLEC1, CREBZF, SRGAP3, PPM1B, MS4A14, LNPEP, ATOSA, RNF138P1, ZFYVE16, ZNF548, ADGRE2, AAK1, PHIP, BTLA

Transcription factor: IKZF2 (IKAROS family zinc finger 2)
